Organism: Homo sapiens
Source: Enrichr library BioPlex 2017
Set type: proteins that physically interact with the named protein or belong to its complex
Resource: http://bioplex.hms.harvard.edu/

Genes (34):
CDX1 CNBP CPNE4 DGCR8 FGF3 FGF8 GPATCH4 GSPT2 H1-1 H1-4 HNRNPA1 ILF2 LTF MCMBP NOP53 PDGFB PPAN PRR11 RBM34 RPL18 RPL18A RPL30 RPL37A RPS14 RRP8
RRS1 SART3 STUB1 WDR46 ZC3HAV1 ZFC3H1 ZNF2 ZNF324B ZNF71

Set: DHX30
